Module: M16.11 Protein synthesis
Species: Homo sapiens
Database: BloodGen3 blood transcription modules
Module aggregate: A4
Method: co-expression across 16 blood transcriptome conditions

Genes (102):
DONSON, NETO2, NLRP2, NONO, H6PD, RFLNB, JADE3, PHACTR1, SNORA32, ANKHD1-EIF4EBP3, LOC642946, CRACDL, ANKRD6, PDSS1, RUBCN, SPATA2, MAP7, FLJ43692, RGPD1, RPS6KA2, HS.408455, HS.438858, HS.444683, HS.461819, HS.48729, HS.527535, HS.537002, HS.570838, HS.571946, LOC727935, PLEKHJ1, DNAJC25, LOC649270,
LOC143666, EIF2S2, CCN3, ESS2, ATL1, DICER1-AS1, GPSM2, DEF8, MAN1A2, TRIOBP, ZNF333, S100Z, DORIP1, EXOC5, FOCAD, CXCL5, TRAK1, ZFYVE1, INPP4A, ASB16-AS1, ANGPT1, RTF1, SIL1, GLRX2, TRAF3,
AURKA, GOSR1, SLC2A5, GPR34, C17orf58, SCCPDH, HAX1, DDI2, DLEU2, BPNT2, RCHY1, LOC642255, VPS13D, LOC642233, QNG1, CREB1, SLC25A14, SETD4, ZNF626, CBLL1, LOC643713, TRIM37, ZNF250, LOC732172, POU2F1,
BBS10, AZIN1, SERPINI1, LOC255620, PSEN2, SPRY1, TMUB2, SCML4, ENKUR, ACTMAP, CLEC4C, DIDO1, TM9SF1, LOC642921, NTMT1, RPL29, KLC1, ZBTB49, SEL1L
